# Kenny-Caffey syndrome type 1

Organism: Danio rerio
Source: Alliance of Genome Resources disease annotations
Evidence codes: IEA electronic annotation

A Kenny-Caffey syndrome that has material basis in homozygous or compound heterozygous mutation in the TBCE gene, encoding tubulin-specific chaperone E, on chromosome 1q42.

Associated genes (1):
- tbce (tubulin folding cofactor E): implicated via orthology, IEA based on TBCE (Hsa)

Identifier: DOID:0080722
Synonyms: KCS1; Kenny-Caffey syndrome, autosomal recessive; Kenny-Caffey syndrome, autosomal recessive form; Kenny-Caffey syndrome, type I
Parent terms: is a autosomal recessive disease; is a Kenny-Caffey syndrome
